Organism: Homo sapiens
Source: Rat Genome Database disease ontology annotations
Evidence codes: IAGP association of genotype and phenotype

Genes annotated directly (3):
- FOXP2 (forkhead box P2): IAGP from ClinVar; IAGP from OMIM; IAGP PMID:11586359; 16 more
- POLR2A (RNA polymerase II subunit A): IAGP from ClinVar PMID:25741868
- CDH18 (cadherin 18): IAGP from ClinVar

Shown not to apply (1):
- FOXP2 : no association, IAGP PMID:19352412

Disease: speech-language disorder-1
A speech disorder characterized by severe orofacial dyspraxia resulting in largely incomprehensible speech that has material basis in heterozygous mutation in FOXP2 on 7q31.1.
Identifier: DOID:0111275
Synonyms: childhood apraxia of speech; developmental apraxia of speech; FOXP2-RELATED CONDITION; SPCH1; speech and language disorder with orofacial dyspraxia; speech-language disorder type 1
Parent terms: is a autosomal dominant disease; is a apraxia; is a Language Development Disorders; is a speech disorder
